Disease: spermatogenic failure 11
Species: Xenopus laevis
Database: Alliance of Genome Resources disease annotations
Description: A spermatogenic failure that is characterized by autosomal dominant inheritance of oligozoospermia and in some cases teratozoospermia and/or moderate asthenozoospermia that has material basis in mutation in the KLHL10 gene on chromosome 17q21.
Identifier: DOID:0070180
Synonyms: KLHL10-RELATED CONDITION; SPGF11
Parent terms: is a autosomal dominant disease; is a spermatogenic failure
Evidence codes: IEA electronic annotation

Associated genes (1):
- klhl10.L (kelch like family member 10 L homeolog): implicated via orthology, IEA based on KLHL10 (Hsa)
